# Turner syndrome

Organism: Xenopus tropicalis
Source: Alliance of Genome Resources disease annotations
Evidence codes: IEA electronic annotation

A gonadal dysgenesis that is characterized by short stature and early loss of ovarian function resulting from ovarian hypofunction or premature ovarian failure and has material basis in one missing or structurally altered X chromosome.

Associated genes (2):
- igf1 (insulin like growth factor 1): marker via orthology, IEA based on IGF1 (Hsa)
- vdr (vitamin D receptor): implicated via orthology, IEA based on VDR (Hsa)

Identifier: DOID:3491
Synonyms: Bonnevie Ullrich syndrome; Gonadal Dysgenesis, 45,X; gonadal dysgenesis - Turner; karyotype 45, X; Monosomy X; monosomy X syndrome
Parent terms: is a gonadal dysgenesis; is a congenital heart disease; is a syndrome; is a Sex Chromosome Disorders of Sex Development
